# protein tyrosine kinase activity

Organism: Sus scrofa
Source: Gene Ontology annotations
Aspect: molecular function
Evidence codes: IBA biological aspect of ancestor; IEA electronic annotation; ISS sequence or structural similarity; TAS traceable author statement

Catalysis of the reaction: ATP + a protein tyrosine = ADP + protein tyrosine phosphate.

Genes annotated directly (6):
- TYRO3 (TYRO3 protein tyrosine kinase): enables, IEA; ISS
- FYN (FYN proto-oncogene, Src family tyrosine kinase): enables, IEA; ISS
- WEE1 (WEE1 G2 checkpoint kinase): enables, IBA; IEA
- WEE2 (WEE2 oocyte meiosis inhibiting kinase): enables, TAS PMID:19633431; IBA; IEA
- JAK2 (Janus kinase 2): enables, IEA; ISS
- CLK3 (CDC like kinase 3): enables, IBA; IEA

Genes annotated directly: enables, IEA (87):
- FLT1 (fms related receptor tyrosine kinase 1)
- FGFR4 (fibroblast growth factor receptor 4)
- AXL (AXL receptor tyrosine kinase)
- FGFR1 (fibroblast growth factor receptor 1)
- TEC (tec protein tyrosine kinase)
- HCK (HCK proto-oncogene, Src family tyrosine kinase)
- PEAK1 (pseudopodium enriched atypical kinase 1)
- YES1 (YES proto-oncogene 1, Src family tyrosine kinase)
- EPHB1 (EPH receptor B1)
- NTRK2 (neurotrophic receptor tyrosine kinase 2)
- FGR (FGR proto-oncogene, Src family tyrosine kinase)
- IGF1R (insulin like growth factor 1 receptor)
- FLT4 (fms related receptor tyrosine kinase 4)
- BMX (BMX non-receptor tyrosine kinase)
- NEK10 (NIMA related kinase 10)
- RET (ret proto-oncogene)
- EPHA7 (EPH receptor A7)
- ITK (IL2 inducible T cell kinase)
- BTK (Bruton tyrosine kinase)
- RPS6KA5 (ribosomal protein S6 kinase A5)
- PDGFRB (platelet derived growth factor receptor beta)
- EPHB2 (EPH receptor B2)
- RYK (receptor like tyrosine kinase)
- ERBB3 (erb-b2 receptor tyrosine kinase 3)
- ROR1 (receptor tyrosine kinase like orphan receptor 1)
- KDR (kinase insert domain receptor)
- SRMS (src-related kinase lacking C-terminal regulatory tyrosine and N-terminal myristylation sites)
- ROS1 (ROS proto-oncogene 1, receptor tyrosine kinase)
- TP53RK (TP53 regulating kinase)
- TXK (TXK tyrosine kinase)
- TYK2 (tyrosine kinase 2)
- TTBK1 (tau tubulin kinase 1)
- NTRK3 (neurotrophic receptor tyrosine kinase 3)
- INSR (insulin receptor)
- TIE1 (tyrosine kinase with immunoglobulin like and EGF like domains 1)
- MUSK (muscle associated receptor tyrosine kinase)
- LCK (LCK proto-oncogene, Src family tyrosine kinase)
- PTK2B (protein tyrosine kinase 2 beta)
- BAZ1B (bromodomain adjacent to zinc finger domain 1B)
- EPHA4 (EPH receptor A4)
- PTK2 (protein tyrosine kinase 2)
- MST1R (macrophage stimulating 1 receptor)
- A0A5G2RBJ3
- EPHA6 (EPH receptor A6)
- DDR2 (discoidin domain receptor tyrosine kinase 2)
- PLK4 (polo like kinase 4)
- FGFR2 (fibroblast growth factor receptor 2)
- PTK7 (protein tyrosine kinase 7 (inactive))
- ERBB4 (erb-b2 receptor tyrosine kinase 4)
- TEK (TEK receptor tyrosine kinase)
- PTK6 (protein tyrosine kinase 6)
- MATK (megakaryocyte-associated tyrosine kinase)
- OBSCN (obscurin, cytoskeletal calmodulin and titin-interacting RhoGEF)
- EPHA2 (EPH receptor A2)
- JAK3 (Janus kinase 3)
- SRC (SRC proto-oncogene, non-receptor tyrosine kinase)
- MET (MET proto-oncogene, receptor tyrosine kinase)
- FLT3 (fms related receptor tyrosine kinase 3)
- EPHA3 (EPH receptor A3)
- EPHA5 (EPH receptor A5)
- PDGFRA (platelet derived growth factor receptor alpha)
- BLK (BLK proto-oncogene, Src family tyrosine kinase)
- ROR2 (receptor tyrosine kinase like orphan receptor 2)
- EPHA8 (EPH receptor A8)
- NTRK1 (neurotrophic receptor tyrosine kinase 1)
- EPHA1 (EPH receptor A1)
- STYK1 (serine/threonine/tyrosine kinase 1)
- EPHB3 (EPH receptor B3)
- LMTK2 (lemur tyrosine kinase 2)
- FGFR3 (fibroblast growth factor receptor 3)
- MTOR (mechanistic target of rapamycin kinase)
- TESK1 (testis associated actin remodelling kinase 1)
- MERTK (MER proto-oncogene, tyrosine kinase)
- JAK1 (Janus kinase 1)
- TESK2 (testis associated actin remodelling kinase 2)
- ERBB2 (erb-b2 receptor tyrosine kinase 2)
- CSF1R (colony stimulating factor 1 receptor)
- LMTK3 (lemur tyrosine kinase 3)
- CSK (C-terminal Src kinase)
- EPHB4 (EPH receptor B4)
- INSRR (insulin receptor related receptor)
- KIT (KIT proto-oncogene, receptor tyrosine kinase)
- DYRK2 (dual specificity tyrosine phosphorylation regulated kinase 2)
- FRK (fyn related Src family tyrosine kinase)
- EGFR (epidermal growth factor receptor)
- LYN (LYN proto-oncogene, Src family tyrosine kinase)
- DDR1 (discoidin domain receptor tyrosine kinase 1)

Genes annotated directly: enables, IBA (5):
CLK2, HIPK1, HIPK2, HIPK3, HIPK4

Genes annotated directly: enables, IEA; IBA (8):
TNK2 LMTK1 ABL2 ABL1 TNK1 FER SYK FES

Further genes annotated to more specific terms (13):
EFEMP1, EIF2AK3, EPHA10, EPHB6, FGFRL1, MELK, MPZ, NRP1, NRP2, PDGFRL, PKDCC, RIPK2, ZAP70

Identifier: GO:0004713
Synonyms: protein-tyrosine kinase activity
Parent terms: is a protein kinase activity
Child terms with annotated genes: transmembrane receptor protein tyrosine kinase activity (56); non-membrane spanning protein tyrosine kinase activity (42); histone H3Y41 kinase activity (1); histone H2AXY142 kinase activity (1)
